# GOCC_PHOTORECEPTOR_INNER_SEGMENT_MEMBRANE

Organism: Homo sapiens
Source: MSigDB 2026.2.Hs, GO cellular component

photoreceptor inner segment membrane

Members (5):
- ANK2 (ankyrin 2)
- ATP1A1 (ATPase Na+/K+ transporting subunit alpha 1)
- ATP1A3 (ATPase Na+/K+ transporting subunit alpha 3)
- RDH12 (retinol dehydrogenase 12)
- RHO (rhodopsin)

Exact source: GO:0060342
